microRNA set: detection of molecule of fungal origin (GO:0032491)
Species: Homo sapiens
Database: miEAA, GO Annotations indirect mature

microRNAs (32):
- hsa-miR-6799-5p
- hsa-miR-6499-3p
- hsa-miR-6809-3p
- hsa-miR-7106-5p
- hsa-miR-149-3p
- hsa-miR-4537
- hsa-miR-887-5p
- hsa-miR-383-3p
- hsa-miR-4284
- hsa-miR-30c-2-3p
- hsa-miR-6833-3p
- hsa-miR-6883-5p
- hsa-miR-24-3p
- hsa-miR-7977
- hsa-miR-1273h-5p
- hsa-miR-5693
- hsa-miR-3689b-3p
- hsa-miR-3689c
- hsa-miR-4728-5p
- hsa-miR-6785-5p
- hsa-miR-4746-3p
- hsa-miR-6779-5p
- hsa-miR-377-5p
- hsa-miR-6788-5p
- hsa-miR-4768-5p
- hsa-miR-3689a-3p
- hsa-miR-30b-3p
- hsa-miR-4777-3p
- hsa-miR-6086
- hsa-miR-6780a-5p
- hsa-miR-3614-5p
- hsa-miR-30c-1-3p
